# exfoliation syndrome

Organism: Saccharomyces cerevisiae S288C
Source: Alliance of Genome Resources disease annotations
Evidence codes: IEA electronic annotation

A phacogenic glaucoma that is characterized by open-angle glaucoma related to deposition of extracellular fibrillar material in anterior segment structures, which blocks aqueous fluid outflow, raises intraocular pressure, and leads to eventual optic nerve atrophy and visual field loss. Exfoliation syndrome has symptom progressive decreased vision, especially peripheral vision. Exfoliation syndrome is caused by age-related deposition of fibrillar material in anterior segment structures.

Associated genes (3):
- BPH1 (Bph1p): implicated via orthology, IEA based on Lyst (Mmu)
- GTT2 (glutathione transferase GTT2): implicated via orthology, IEA based on GSTT1 (Hsa) | marker via orthology, IEA based on GSTT1 (Hsa)
- SOD2 (superoxide dismutase SOD2): marker via orthology, IEA based on SOD2 (Hsa)

Identifier: DOID:13641
Synonyms: exfoliation glaucoma; exfoliation syndromes; Exfoliative Syndrome; exfoliative syndromes; Glaucoma Capsulare; LOXL1-RELATED CONDITION
Parent terms: is a phacogenic glaucoma; is a syndrome; is a iris disease
